Gene set: inorganic phosphate transmembrane transporter activity (GO:0005315)
Species: Caenorhabditis elegans
Database: WormEnrichr library Coexpression Predicted GO Molecular Function 2018
Set type: genes predicted for the term from their co-expression with genes already linked to it

Genes (199):
abt-1 abt-5 acdh-8 acl-13 anp-1 ant-1.3 ant-1.4 aqp-3 B0207.7 B0218.5 B0524.2 ben-1 best-10 best-11 best-12 best-25 best-26 best-6 bre-3 C03C10.2 C05C12.1 C06A8.6 C08F8.6 C09B9.85 C09D4.3
C10G11.8 C14A4.13 C14C10.1 C18H7.4 C25A8.5 C26E6.1 C27A7.5 C27D6.11 C27D8.1 C28A5.6 C33F10.12 C34B2.3 C35E7.10 C49C8.1 C50F4.10 C50H2.7 C52E4.7 C55B7.10 C55C3.4 C55C3.8 C56A3.8 C56G2.5 catp-4 cbs-2 cdc-25.4
clp-3 clp-6 cpb-1 cpb-2 cyn-2 cysl-4 D2024.1 D2045.5 dhhc-12 elo-7 elo-8 F21F3.2 F22B3.8 F23C8.7 F23C8.8 F25F2.1 F26A1.3 F26A1.4 F26E4.5 F32B4.2 F33D11.7 F35C11.3 F36H12.9 F37A4.5 F38E1.3
F41G3.5 F53A2.11 F53C3.1 F57B9.8 F59A3.8 F59A6.4 fer-1 fog-3 frk-1 fut-5 glct-6 glna-3 gskl-2 H05L14.1 hasp-2 hecw-1 his-70 htas-1 K06H7.8 K07A3.3 K09B11.5 K09E4.1 K11C4.1 kin-21 kin-24
kin-26 kin-35 kin-5 klp-17 kmo-2 M05D6.1 M7.7 marc-1 marc-2 mctp-1 men-1 mib-1 mps-3 nape-2 nkb-2 nte-2 obr-2 paf-1 pck-3 R05H5.4 R10D12.10 R11E3.1 R13H9.6 rnh-1.1 scrm-5
scrm-6 scrm-7 scrm-8 sec-23 spe-10 spe-21 spe-4 spe-41 spe-44 spe-55 spe-6 spe-8 ssp-19 sulp-6 T05A7.6 T05C12.1 T05F1.8 T06C10.3 T09B4.7 T11F8.4 T15B12.2 T19D12.5 T21G5.1 T25B9.4 T25B9.5
tag-191 tag-314 tag-329 tag-344 ttbk-2.1 ttbk-2.2 ttbk-8.1 ttbk-8.2 twk-37 ubc-24 uggt-2 vglu-2 W01B6.5 W02B12.12 W03A5.1 W03G9.5 W06F12.3 wht-4 wht-5 wht-6 wht-8 Y106G6D.4 Y106G6E.1 Y116A8C.24 Y38H8A.4
Y39G8C.2 Y43C5B.2 Y44A6D.5 Y47G6A.13 Y52D5A.2 Y65B4A.9 Y69E1A.3 Y69F12A.1 Y71F9AL.2 Y71G12B.27 Y73B6A.1 Y92H12A.2 ZC581.2 ZC581.7 ZK177.2 ZK354.2 ZK354.6 ZK507.1 ZK507.3 ZK596.2 ZK622.1 ZK666.8 ZK945.8 ZK970.8
